# giant cell glioblastoma

Organism: Rattus norvegicus
Source: Rat Genome Database disease ontology annotations
Evidence codes: ISO sequence orthology

A glioblastoma that is characterized by a prevalence of bizarre, multinucleated giant cells.

Genes annotated directly (2):
- Pik3ca (phosphatidylinositol-4,5-bisphosphate 3-kinase, catalytic subunit alpha): ISO from ClinVar PMID:20569675
- Rb1 (RB transcriptional corepressor 1): ISO from ClinVar PMID:27993330

Identifier: DOID:3074
Synonyms: giant cell glioblastomas; monstrocellular sarcoma
Parent terms: is a glioblastoma
